Organism: Homo sapiens
Source: DSigDB
Evidence: text mining of abstracts

Genes named with it (6):
- ACKR5 (atypical chemokine receptor 5): PMID 21774078, 21774078, 24886834, 23183267, 23560443, 23560443
- APP (amyloid beta precursor protein): PMID 21301857, 20619937, 23481684, 20302879, 22375951, 24595198
- OPLAH (5-oxoprolinase, ATP-hydrolysing): PMID 22561104, 24694265, 20402795, 23430506, 20349993, 20413906
- PRDX2 (peroxiredoxin 2): PMID 22001377, 24111553, 20431931, 23430506, 24412560
- QPCT (glutaminyl-peptide cyclotransferase): PMID 21288892, 21301857, 24164736, 20383514, 23770496, 23357233
- TRAPPC9 (trafficking protein particle complex subunit 9): PMID 22560249, 22956170, 21545288, 21170473, 21607291, 20561680

Compound: DL-Pyroglutamic acid
